Transcription factor: blmp-1 (B lymphocyte-induced maturation protein 1 homolog)
Organism: Caenorhabditis elegans
Source: TF2DNA, genes with a predicted binding site upstream (part 6 of 6)

Predicted targets, continued:
Y65B4A.8, jmjd-3.2, hrpf-1, Y60A3A.21, H43E16.1, kin-9, clec-42, srbc-19, Y6B3B.7, K08E4.3, srsx-35, K03H4.2, ZC317.2, T21H3.5, C17B7.5, T24H7.8, srg-32, Y53F4B.36, W04G5.10, F58B4.6, hlh-17, T01H3.3, gur-5, ugt-19, mig-5,
C32E8.4, K03B4.2, snpc-3.1, F22E5.17, let-504, srsx-17, M57.3, srt-39, W07A12.4, smg-4, sna-3, F32B5.6, gtnt-45, gcy-35, arrd-27, T26H5.11, clc-27, C14B1.3, mog-3, ssp-9, W03D8.3, srd-41, otub-1, T26E4.3, Y53F4B.39,
ZK84.5, C25A1.15, ttr-3, srx-129, sru-26, F47G9.4, C25D7.10, nssp-80, Y62H9A.7, K02D10.1, F58F9.4, F08F3.1, ZK1320.3, K09C8.2, irld-44, F15H10.5, fkh-10, abt-6, F47F2.3, clec-150, ptp-8, tag-297, F31E3.12, sra-21, tbb-2,
C47E8.9, nhr-192, D2096.11, unc-47, ZK849.6, egl-44, lipl-5, C01G10.4, Y47D9A.1, cex-1, F49C12.15, Y39A3CL.3, fbf-1, C37A2.8, ccb-1, Y22F5A.11, C53A5.11, srh-200, M04D8.4, Y56A3A.30, his-21, F28H1.4, sdz-25, F58H1.6, Y45F10C.4,
Y71H2B.8, F36H12.4, R02E12.5, ebp-2, T23B12.6, tfg-1, valv-1, his-8, atf-2, fbxa-27, fbxa-196, F13D11.3, Y53F4A.2, fbl-1, nra-1, F08B4.3, try-6, cpg-20, T05C1.5, T20D4.16, K02F6.1, nhr-12, T13C5.10, cnep-1, nssp-41,
R53.8, R11G10.3, fbxc-10, egl-4, asm-3, T19D12.9, T12D8.10, ugt-3, mvk-1, F18E3.11, 21ur-13395, cdc-6, T21E8.6, C39E9.7, mfap-1, slo-2, T03F6.3, metl-18, srh-5, abcf-2, fncm-1, ZK563.7, nlp-33, fbxa-24, nmy-2,
str-227, Y57E12AL.1, ckb-3, mpst-4, Y66D12A.8, ZK287.4, hmg-6, tufm-2, gfm-1, gpa-12, aldo-1, nssp-24, B0222.1, cest-28, try-8, thn-2, gur-4, spig-18, C45G7.4, Y82E9BR.17, pifk-1A, srd-10, mip-2, mrps-22, dex-1,
cpg-4, grl-8, pals-9, sri-54, magu-3, C04G6.13, Y74C10AL.2, F58D5.7, mog-1, H05L14.2, C31H5.7, srj-40, W02B8.1, C05C9.3, T13C2.7, pry-1, his-50, nuo-1, C41G11.1, rac-2, W09C3.2, pnk-4, F56D5.9, ZC449.1, sra-10,
npr-7, srw-63, Y54G2A.38, Y49F6C.8, prx-13, bro-1, mrpl-35, C04G2.5, ran-4, glo-4, ddn-1, F11E6.10, F09B12.3, Y57A10A.14, ora-1, F43G6.17, M151.2, cyp-33C5, R102.10, hrg-11.2, srh-59, ZC196.5, frpr-21, C50E10.1, Y55F3AM.13,
C44H4.6, lfe-2, C14A6.6, ZK1290.7, nhr-153, F43G6.7, C38C6.3, kcc-3, C13F10.5, T16G1.3, F10A3.11, F36A2.10, T12B3.2, nhr-135, B0286.1, F10E9.2, C24A11.1, C24H10.4, col-9, R09E10.13, F55F8.2, nspb-9, srr-2, F26F2.8, R08C7.11,
clec-18, glct-1, F48E8.3, Y41D4B.11, dcp-66, F44E2.6, slc-25A18.1, chca-1, fzo-1, mihp-1, sru-33, C05B5.12, eco-1, nmat-1, T10C6.10, clec-166, sri-9, Y58A7A.2, H17B01.2, C06E2.5, pmk-2, dsc-4, C24D10.5, F39G3.4, fbxb-69,
gfl-1, Y51H7BR.8, F47G9.6, tiar-1, scav-5, C54C8.4, tln-1, H04D03.4, tag-296, vms-1, C23G10.2, Y111B2A.2, dlg-1, Y73F8A.10, nstp-3, nlp-32, cest-24, C31G12.3, glam-4, trpp-9, F44F4.3, luc-7L3, parn-2, pcaf-1, K07F5.16,
C30G7.4, lips-1, F17A9.5, T13C2.3, rom-4, lgc-51, fbxa-25, lido-18, efl-1, lin-66, tsen-2, mrpl-50, F54F2.6, clec-266, B0041.1, F19C6.2, C08B11.9, cut-2, T26H10.2, F25B3.2, ccdc-55, elo-4, F59F5.5, nhr-220, E04F6.4,
cest-12, sym-1, C55A6.7, F52D1.2, F12D9.2, srv-26, C34D4.4, T12E12.6, K02E10.5, rbm-26, ppfr-2, Y62E10A.19, T02E9.5, srh-246, fip-5, C05C8.7, phf-14, sav-1, M57.2, mct-1, lev-10, Y71A12B.3, unc-53, F08F1.9, Y57G11C.33,
C28H8.2, col-94, atln-1, C10E2.2, Y37E11AL.12, Y75B8A.10, skr-8, tnt-3, ins-37, dhod-1, fbxa-199, F09E5.7, T12A7.9, C35E7.6, srh-216, ttr-35, C02B10.4, clec-58, Y34B4A.10, R01B10.3, K02F6.8, F48E8.4, ZK896.1, F11C1.10, rbm-5,
F31F4.11, acsd-1, rpc-11, C36B1.14, dct-19, lido-6, ark-1, fbxc-58, ins-32, mcat-1, sra-8, nhr-121, T28C12.5, cutl-27, E03H4.2, kola-4, smg-6, gei-13, Y38C1AB.5, nhr-37, srh-130, mef-2, fbxa-94, col-84, pdi-3,
21ur-12634, C18A11.1, kqt-1, T26E4.10, fbxb-8, str-41, lgc-19, glr-6, hgap-1, T28D6.5, sulp-1, T05A8.1, frm-5.1, glrx-22, F53E10.6, Y62H9A.14, memi-2, rplp-2.2, F49H12.7, R11G1.7, nuo-5, VY35H6BL.2, F10D7.4, F28C10.1, nlp-35,
M163.11, Y116A8A.2, sdc-2, srxa-6, wts-1, R01H2.8, C25H3.1, plk-3, str-85, pmlr-1, let-765, nspa-8, rbd-1, F58E6.8, fbxa-142, nas-21, cpb-1, Y67A10A.11, hil-4, hmg-12, C35D10.12, grd-14, F53F1.4, rpl-5, trmt-10C.2,
F10D11.5, B0554.4, ZK829.1, flp-19, dhhc-13, col-33, dgat-2, F40F11.3, F47G3.3, fbxa-53, lipl-3, Y105C5B.9, prps-1, F26F2.4, srb-13, pfn-1, twk-20, fbxb-7, C16A3.6, glb-24, gda-1, ndua-7, fbxb-46, igdb-1, F40H6.2,
str-48, sri-40, mltn-9, psd-1, Y106G6E.1, spg-20, pitr-2, syx-16, F08D12.2, osgn-1, C31G12.1, bath-9, F41E6.5, suox-1, srt-13, smu-1, ung-1, ZK1248.4, clec-32, gldi-8, F26D11.2, cri-3, F56D5.3, F21D9.2, F28H7.3,
T24G10.2, trpl-3, srd-44, C50E3.2, soc-3, F37C4.6, Y51B9A.7, H14E04.3, oac-44, T12A7.10, hpo-2, upp-1, Y116F11B.2, T26C11.3, M05B5.7, snt-1, cox-17, F20D6.12, gln-2, D1086.2, rhy-1, F44E7.9, Y41G9A.10, nhr-120, C32E12.1,
srg-59, F47E1.2, idha-1, taf-9, ccdc-47, vrk-1, glr-7, Y37E11AM.2, plpp-1.1, mmad-1, txt-19, drd-50, T06H11.2, M04C9.1, syf-3, zig-13, Y39H10B.3, ZK858.2, clec-181, sre-5, mrpl-24, tep-1, B0272.4, Y38C1AB.1, T24D5.3,
iars-1, cest-9.2, H11E01.2, wdr-12, hil-3, smcr-8, F39C12.1, C04E6.7, F49C12.6, C14C6.2, rpl-21, srg-20, ckb-4, abu-8, sir-2.1, ccb-2, H34I24.2, ifb-1, twk-43, C08F11.7, Y22D7AR.7, F08G12.3, F44G3.7, attf-4, sfxn-1.4,
otpl-2, ckc-1, nspb-3, nspe-4, F09G2.1, K08F9.1, hsp-60, bath-38, uroc-1, pha-2, bath-23, tmed-1, hsp-25, B0207.11, lin-28, fbxb-56, sru-8, 21ur-13999, lim-7, bli-4, Y59C2A.3, F22E12.3, pigv-1, Y116A8C.23, K12H6.9,
aagr-3, sre-8, frpr-8, T16G1.2, srh-24, F25E5.2, gtnt-51, pitr-1, C09E7.4, tat-1, acox-1.1, mip-1, str-57, C45G9.2, srab-1, col-45, F07E5.9, Y51H7C.10, F32H2.6, Y97E10AL.1, hlh-6, srw-65, Y66A7A.4, rnh-1.2, lgc-54,
prk-2, Y106G6H.13, K02B12.6, B0280.11, B0511.11, ZK1127.3, dnj-4, ippk-1, pac-1, ral-1, twk-5, sesn-1, srh-88, slc-25A51, F47B8.2, zipt-15, fzy-1, cnc-10, taf-1, msrp-3, Y82E9BR.19, mdt-27, ckb-1, tsp-15, T04A11.2,
rme-8, Y40H4A.2, C45B2.3, dph-7, F14B8.4, C54E10.8, uggt-1, F40E10.5, abu-3, nhr-58, T26C11.4, F10G2.2, F53A9.6, bath-5, srt-54, C26C6.4, F26D2.10, 21ur-2108, ZK993.2, col-184, H01G02.1, F55A3.6, dom-3, C14B9.3, C03A3.1,
cpx-2, pigq-1, ugt-44, klu-1, ZK970.8, fbxl-4, C26E6.1, nhr-131, C49C8.2, col-77, Y66D12A.6, capa-1, rsa-2, ZC581.10, C08A9.3, Y46H3A.5, T15B12.1, pqn-92, scl-19, F59A3.7, gsy-1, nssp-37, F28B3.6, str-63, prp-3,
F18E9.4, ZK218.3, flcn-1, fbxa-23, his-24, col-133, ahcy-1, Y46D2A.1, C46H3.3, asic-1, col-19, cgt-1, ift-139, txbp-3, srh-72, clec-111, M142.8, W10C8.4, aexr-1, C23G10.1, tbc-2, htp-3, col-120, dhsl-4, F11D5.5,
nuaf-1, nhr-71, srsx-33, Y60A9A.1, R10D12.10, lst-4, clec-253, hrg-9, klu-2, dod-24, tag-123, mog-7, str-166, F58A4.2, psf-1, abu-2, mrpl-34, ZC404.7, F42C5.3, ctn-1, rle-1, pigs-1, C08F11.1, ttr-14, W04E12.5,
cec-1, F46F5.13, algn-2, ZC190.2, Y87G2A.18, har-1, Y62H9A.4, F14F7.7, clec-142, gld-3, clec-244, fbxc-36, ZC487.2, M199.7, ztf-11, T24D1.3, T06G6.5, Y57G7A.5, dbd-17, C48B4.12, F53F10.1, T08G5.9, cash-1, D1005.2, pgp-2,
gpcp-2, lips-2, C23H5.15, H02F09.3, C16C8.11, ech-8, clec-115, gst-19, R10H10.7, fbxc-52, T11F9.10, scl-24, Y38H6C.15, C16D9.9, srsx-12, tpst-2, clp-1, F29C6.1, srh-194, K08E5.6, cpl-1, F12E12.12, F07B10.4, C17B7.14, T08G3.6,
srt-12, rde-3, npp-15, ugt-24, abts-1, cah-3, F46F5.14, dpl-1, hasp-2, set-11, T22F3.8, ZC239.14, T27E4.5, F21G4.5, str-250, elpc-1, Y54E5A.2, srh-223, T21E8.7, F48G7.4, T02H6.11, F18A12.7, F33E2.7, E02H9.6, Y43F8B.25,
T13G4.4, srg-42, nlp-30, F48E3.6, K04D7.6, catp-8, csp-2, C01G10.15, C17H12.2, fbxb-85, F40H3.3, pud-4, C09G9.8, Y43F8B.23, vacl-14, srh-220, R04F11.5, T26A8.3, T14B4.1, T05B4.8, nac-3, srbc-23, ZK930.2, spi-3, fcp-1,
pinn-4, dnj-17, C27F2.10, cst-1, raga-1, nmgp-1, clec-121, F16F9.3, tftc-3, str-168, F54A3.5, M02D8.5, sre-38, acr-9, F26H11.4, sru-36, try-13, phat-2, F57G12.1, nhr-68, gbb-1, dhps-1, frm-10, nlp-47, Y57A10C.9,
B0524.6, lpr-7, erfa-1, jnk-1, lip-1, lbp-1, M05D6.3, ncx-1, dyrb-1, nhr-213, K03B4.9, arf-5, nas-5, dnj-12, C46F4.3, Y39A3CL.7, K09C4.1, acbp-1, F47B3.1, fum-1, ZK353.2, E03H12.5, amt-2, anc-1, cyp-14A3,
ZK593.3, zmp-3, ucp-4, T06D8.10, F31D5.2, K08F8.7, C29A12.1, Y11D7A.10, Y102A11A.5, srt-64, F59C12.3, ech-3, C32B5.7, his-7, nhr-237, D2030.11, R04B3.3, air-1, lin-52, rip-1, ZC334.7, T02H6.9, C50F4.8, tni-3, Y71H2B.5,
Y116A8C.3, clec-149, trap-3, ife-1, math-25, phy-3, R05H10.3, cars-1, ZK1290.13, Y48G8AR.2, elo-6, scl-8, W03D8.10, lbp-4, C08F11.12, npp-8, C05C10.2, srd-54, C44C10.3, C17H11.4, dpy-21, frpr-2, nas-4, F14D7.18, C10G11.10,
cbs-1, lgc-55, mig-10, hrg-7, vhl-1, ssp-35, kin-26, snf-11, ucr-1, F08F8.7, ift-43, bath-4, mbk-2, C46A5.6, Y48D7A.1, ZK353.10, T04A8.18, srbc-45, mlck-1, got-1.1, tbca-1, try-11, aqp-10, C02E7.7, rsp-3,
K10C2.6, mrps-35, klp-11, C06H5.14, fbxb-29, F25H5.10, fipr-22, fbxb-5, arv-1, pmp-1, ZK546.2, acdh-11, srh-68, tbx-9, F39H12.3, nfi-1, grl-16, C34E11.2, vars-1, C35B1.4, npr-1, clec-196, H20J04.4, C04B4.5, fdr-1,
sec-61.B, mrpl-12, panl-3, T03F7.5, R04B5.6, rmh-2, F10A3.17, ZC53.2, cepr-104.1, sri-38, aat-6, Y53H1B.4, tmc-1, Y37F4.8, miz-1, R07E5.7, gdi-1, ace-4, F26D11.1, Y48C3A.20, cgef-1, glel-1, Y17G9A.2, C27C7.5, C50H2.7,
T02G6.2, col-137, nssp-11, Y26D4A.3, usip-1, bbln-1, C40H1.9, efsc-1, D1086.19, egl-5, twk-34, gst-7, F11C1.1, efr-3, mks-5, fbxa-40, F17B5.6, F08C6.5, lgc-6, C30G7.3, Y54E10A.11, dpf-4, lgc-38, F56D6.11, H14A12.3,
srh-47, F16G10.13, gpc-1, dos-2, C44C11.6, gipc-2, pqn-16, chil-11, pigg-1, cyn-3, ben-1, C35C5.8, slc-30A9, mtp-18, col-74, Y39B6A.34, ebp-1, Y54G11A.3, ndub-6, fbxc-49, R01E6.7, C50D2.6, efn-2, T20H9.6, dnc-3,
srx-21, tra-2, F41C3.7, gba-2, Y52B11A.8, moa-2, srv-12, B0554.7, K02D3.1, nol-16, nmur-3, F21D5.7, C05C10.3, smoc-1, his-30, unc-104, rbr-2, C55A1.6, ife-4, Y51A2B.8, dhs-22, dpy-17, srd-27, rpl-4, spot-1,
Y43F8C.6, bath-45, srh-113, Y57E12AL.2, pigx-1, sri-20, let-383, ipla-2, R10E4.1, 21ur-14652, T02H6.1, F27C1.3, cdh-1, dhs-27, nssp-64, sqt-2, lido-14, nhr-31, C04C3.14, F02E9.3, R10E4.3, C29F9.5, T18D3.6, tank-1, C03C10.7,
pmk-1, prel-1, Y106G6G.1, F40A3.1, nlp-39, nas-37, Y41D4A.4, pgp-4, pcyt-1, H12D21.9, T21G5.2, ssr-2, pas-4, slc-9B.2, anmt-1, M6.11, sra-25, C40H1.8, scl-21, gst-3, K11H3.5, acd-5, lin-65, F18G5.5, ceh-22,
spp-17, Y24D9A.6, F29D10.3, Y18D10A.11, F38A1.9, rnp-4, pqn-68, M88.4, clec-230, memi-3, dnbp-1, atl-1, C10C6.7, Y116A8C.37, col-36, srh-250, C01G6.3, B0379.1, D1022.3, epg-4, pash-1, R106.5, M28.10, hpo-12, cah-5,
skr-16, clik-2, linc-29, mlt-11, spg-7, bltp-2, scbp-2, C46H3.2, puf-11, nssp-75, sre-26, ras-2, B0034.2, clec-208, C29H12.2, C30F12.5, lbp-6, W08F4.13, lev-8, F26G1.1, R144.12, pcyt-2.2, B0563.8, oma-2, Y37H2A.18,
B0432.11, ZK265.7, msrp-2, cyp-32A1, mua-6, vha-14, trip-4, T27A8.5, hpo-9, H35N09.1, C17E4.20, mtm-1, nhr-168, srbc-77, clec-109, lgg-3, srx-9, crld-1, egal-1, C34C12.2, nspd-9, lpd-9, blmp-1, gphr-1, ZK637.4,
srbc-1, C04F1.1, ZK809.8, ptr-9, C47A4.1, srz-25, fbxa-66, T23E7.2, unc-55, cox-19, Y87G2A.16, fezf-1, T23F4.1, C05D10.4, Y52B11A.3, F27E5.7, M28.4, W06F12.2, nac-2, T23F4.2, F09C6.16, C45H4.14, oxi-1, Y60A3A.8, str-102,
sna-2, irld-12, F39B2.3, Y39B6A.42, F28C6.8, Y45G12C.3, nyn-3, fbxb-92, ZK54.3, rol-1, F54D1.1, B0524.4, spe-18, M04B2.7, C55A6.11, C17C3.3, M01G5.1, grd-10, try-3, pnc-2, dhhc-14, F55D12.6, F54F7.10, C26G2.2, F46C8.1,
B0024.15, mec-7, Y81G3A.2, gnrr-4, T10B5.10, T28B8.1, tir-1, F47B8.10, nhr-188, paf-1, Y47D7A.11, Y102E9.6, R09D1.13, W05B2.2, cpr-3, T22C1.12, sec-20, T09F5.12, F10E7.3, che-7, Y41D4B.4, nhr-100, amx-1, hil-6, K07G5.5,
kin-1, tsn-1, pqn-25, cut-5, ddx-35, max-1, acl-5, pqn-53, lact-7, F56A8.5, srg-65, C40C9.3, Y15E3A.3, str-150, eif-3.K, pepm-1, str-1, fbxc-24, B0457.4, flp-3, F54F2.7, K01D12.7, M05B5.3, R10E8.2, tass-1,
btbd-10, Y47D7A.15, aho-3, srh-38, M117.1, rars-2, F35E8.10, F16C3.3, ifo-1, T28C6.11, F55H12.7, clc-8, ugt-40, grd-8, lmd-2, lad-2, F38A6.4, F01G10.6, ugt-17, frpr-14, R10E11.5, F41F3.1, ifbp-1, lpr-2, C26D10.7,
dct-11, srlf-17, arl-13, sedl-1, zig-11, slc-17.9, col-64, R08D7.5, C27H6.8, grl-15, M04F3.4, nssp-88, rsu-1, sorf-2, M01B2.10, pph-1, F49C5.10, sel-1, F40G12.2, F52H2.1, rcs-1, Y69E1A.8, arl-5, M02D8.2, lips-10,
C18B2.3, acl-4, T14F9.2, gss-1, T08B2.11, C25F9.14, vha-5, str-8, pigo-1, Y105C5A.24, unc-68, C41D11.3, snt-3, srb-18, chil-14, gpa-16, hsd-1, R07B7.10, pid-1, T25B9.8, F56B3.3, ret-1, sru-27, C16C4.17, atg-9,
spig-9, srdf-2.2, nhr-145, F20E11.18, M02D8.7, Y40H7A.10, unc-30, K09F6.7, sptl-1, F39F10.4, B0280.7, bath-29, dnj-15, mif-2, ipp-5, sre-1, btb-16, clec-8, Y10G11A.90, skp-1, twk-32, nac-1, B0303.16, F55G11.1, F48C1.8,
rpsa-1, rabr-3, Y2H9A.6, C44B12.9, tag-353, C25D7.9, C34B4.3, nhr-41, F34H10.5, gtnt-24, cel-1, chc-1, F10G7.12, K12C11.3, cka-2, F46H5.4, fbxa-141, W09B7.2, nduv-3, T01C3.2, F42A10.5, fshr-1, utp-14, clec-242, nth-1,
fbxb-65, arch-1, sgo-1, B0511.6, spo-11, T23G7.3, hhat-1, C01G12.13, str-33, mrpl-49, ttb-1, F58A6.1, fmo-3, F15A8.1, fbxa-15, T03E6.2, C47C12.2, F23H12.7, W03C9.6, F13A7.1, ZC581.3, ztf-29, skpo-3, asm-1, T11G6.3,
ZC373.2, ssq-4, pxl-1, srxa-18, Y43D4A.2, col-179, R02F2.4, yap-1, Y60C6A.1, ptd-2, nobh-1, glr-9, unc-89, dnj-8, F46C5.2, F22H10.5, bgnt-1.7, arrd-16, F13D2.1, F02H6.71, arrd-6, nep-25, erg-28, Y105C5B.17, din-1,
rbm-3.1, cyb-3, gex-3, pdpr-1, evl-14, clec-188, ZC262.4, R05G6.11, enri-1, F07A11.1, C06A1.7, F40A3.3, bre-1, ccep-97, ZC13.10, C44B9.3, tsct-2, exp-1, eif-2D, cnc-4, Y39G8B.10, spe-11, gtnt-3, acl-11, ZC443.1,
oatr-1, Y54E10BR.2, ift-74, ZK813.1, dnj-24, ref-2, Y38C1AA.7, nstp-1, nspa-7, H06A10.1, F07C6.4, Y8A9A.3, C04C3.4, nhr-256, C02F4.5, C40C9.4, phkg-1, cyp-33E3, nhr-80, F14H12.7, Y69A2AR.16, F29B9.5, cutl-17, aex-2, ZC196.8,
K04A8.1, H20J04.6, best-21, T05C3.2, R06C7.2, mxt-1, aqp-9, swt-5, sup-9, srh-233, Y6E2A.4, C25H3.3, R11G1.2, rab-5, Y39A1A.27, atg-5, Y105E8A.21, T03E6.8, glam-1, K06H7.1, ZK593.2, M05D6.1, dld-1, dapk-1, C08A9.10,
2RSSE.2, F42F12.11, Y71F9AL.8, smg-5, zig-10, C34D4.10, M03A8.3, nhr-76, srw-85, K02D3.2, unc-130, Y17G9B.2, tdo-2, R09A8.5, let-711, atg-2, chhy-1, tes-1, tgs-1, mes-3, Y47D3B.3, scl-15, srt-2, egl-26, Y45G12C.11,
twk-48, ZC506.1, bath-25, Y38A10A.2, DC2.5, srh-102, F22H10.6, hda-11, T26A5.2, lsm-8, ndx-7, pdzd-8, ttr-42, F47E1.17, yif-1, srw-22, sas-4, C02B4.3, inx-16, pat-2, ZK1010.2, daf-9, lys-6, figl-1, sre-43,
C45H4.13, dhs-28, K10H10.5, F36H9.1, npr-39, col-38, wve-1, his-61, fkh-4, C09H5.7, F13D12.10, Y43F8C.11, dmsr-5, K06A9.2, col-97, col-72, C43H6.6, C07E3.10, ooc-5, kin-4, srw-86, egg-1, fbxa-11, R11E3.2, irld-56,
fbxa-164, pmk-3, col-89, F56C3.10, mtcu-1, W09C3.4, sqst-4, T15D6.9, enu-3.1, F31D4.5, glc-1, C04A11.5, ZK121.2, Y102A5C.36, Y57A10A.1, Y32B12A.5, bus-8, B0034.1, F44B9.9, tmc-2, trk-1, set-19, T27A3.5, srt-56, saps-1,
wrt-6, npr-44, unc-80, F47B8.14, ham-3, nspb-10, abl-1, nspb-8, taf-6.2, Y7A5A.20, T07E3.2, ard-1, fbxa-45, daf-6, fbxb-17, srv-25, cisd-3.2, C13F10.6, ZK1290.5, C03B1.10, M02E1.1, sra-30, tpst-1, F46H5.2, cutl-21,
C04B4.1, srj-26, mdt-30, cam-1, dop-1, set-2, M116.2, Y47H10A.3, ubc-23, srsx-26, K07A3.3, K08D10.14, nssp-6, set-14, hrpu-1, K02A2.5, C17C3.24, rnf-145, nhr-130, Y54G2A.26, oac-35, spcs-2, ZC581.9, nspe-2, M04D5.4,
tre-5, lin-45, ilcr-1, bcl-7, math-47, Y50D4B.2, pgp-9, hrde-2, cutl-4, clec-75, adr-2, ZC239.13, R11F4.3, F45E4.5, far-4, mig-21, col-91, C46E10.2, Y51B9A.14, K07F5.14, srz-58, prx-14, F59B2.14, F33D11.10, unc-41,
nhr-176, egl-30, ptr-19, lrpr-1, act-1, ZK632.12, F13H8.8, elmd-1, C07H6.9, tomm-7, nspd-8, Y47G6A.3, cutl-15, rif-1.2, ZK177.3, F23F12.12, fis-1, lyst-1, 21ur-12337, C50F2.4, fbxa-203, T21H3.1, srh-4, fbxc-17, Y40H7A.11,
Y116A8C.43, F56D1.1, cest-35.2, F53B6.13, K05C4.7, pnn-1, C17C3.6, col-71, C24H12.6, skr-21, srw-58, F59A7.8, haf-9, Y97E10AR.2, mals-1, srlf-31, dnj-27, nrx-1, W07E11.1, B0034.4, ZK470.14, nars-2, mob-1, try-10, lys-5,
W03C9.5, K03A1.4, asah-2, nlp-80, mec-3, col-149, egl-6, Y38F2AR.13, svh-11, lsm-1, ZK218.11, nlp-1, fbxb-112, M110.8, Y94H6A.12, cdh-9, mab-7, dao-4, cyp-13A4, cest-1.2, gcy-20, sec-61.G, C34F11.1, acr-16, ugt-9,
gst-24, C08G5.1, pudl-1, pes-10, F09B9.4, tbc-8, K11H3.3, T02G5.11, Y48E1C.4, ZK836.3, T22D1.2, C08F8.13, F17C11.6, mpk-2, idpc-7, T05C1.1, K02E7.10, fnta-1, apc-10, ham-1, magi-1, M03B6.1, nhr-15, fbxa-17, srt-1,
pptr-2, ins-18, irld-50, F49C5.11, sre-24, Y113G7A.13, msp-79, abhd-12, cic-1, dbd-7, frpr-16, F34D10.4, C08E8.6, rig-3, cfim-2, idpb-2, Y54F10BM.3, vha-15, bub-1, Y47H9A.1, C02E7.10, C33D3.4, srh-48, E03H4.3, Y97E10C.1,
nssp-72, T23G11.1, ZK697.8, Y70C5B.1, mgl-1, srsx-24, H25K10.1, ins-24, cror-1, odr-4, mig-13, srh-240, acr-3, nlp-79, T23F6.2, ugt-11, mks-6, pdha-1, Y54E2A.10, trr-1, K05F1.6, F44F4.15, B0403.6, Y113G7B.27, T13H5.1,
F35F10.14, K10B4.1, Y50E8A.12, irx-1, Y48G10A.1, C08F1.10, lem-4, plc-3, F34H10.2, B0524.2, R07E3.6, ifet-1, F59G1.4, exo-3, noca-1, C29F9.2, Y38F2AR.6, fbxa-126, Y116A8C.467, bath-40, Y50D4B.7, C06E1.9, CD4.1, his-49, K12H6.7,
F56D2.5, oac-48, C02H6.1, 21ur-14777, T02G5.14, H34I24.1, str-151, col-44, fan-1, knl-1, W01B11.1, T09F5.2, Y54E2A.4, fbxa-190, fbxc-9, T04D3.5, F52E1.5, F18E3.10, glo-1, T07G12.2, ego-2, F35G2.5, C17B7.8, C18H2.3, W09G3.7,
unc-11, gtnt-26, W09H1.4, trmt-10A, kgb-1, ZK858.8, K12D9.1, F07E5.5, test-1, mdt-19, T26H5.9, B0205.13, T05A7.3, pab-2, ifd-2, F20G2.1, tth-1, try-15, oac-43, ekl-1, F43C11.7, Y51H4A.25, F38B6.7, trap-2, T23B3.1,
Y65B4A.7, mog-5, C50F7.3, F56C9.6, pop-1, K01A2.3, srh-298, bcl-11, H05C05.3, Y42H9B.3, K03H1.11, Y51B9A.6, Y75B8A.37, srh-229, Y22D7AL.15, nxt-1, C04E6.5, B0495.9, mrck-1, F29G9.1, Y71A12B.8, col-130, W09C3.8, fipr-13, hmit-1.3,
fbxa-75, Y68A4A.10, stdh-3, nas-6, col-54, lat-2, rps-27, T02G5.4, Y105E8A.20, srz-10, ztf-6, F53G12.11, T20B12.3, nssp-19, F40C5.1, K07F5.6, clec-138, fipr-26, C06G1.5, srt-30, tre-1, btb-4, bus-18, T24C2.3, Y43F8B.10,
C04E12.6, skr-2, slc-17.8, F44E2.3, dot-1.1, C37A5.11, gsox-1, let-268, math-14, F30F8.1, D2024.4, cept-1, T09B4.3, bath-27, C31B8.2, rpt-1, C01F6.14, ent-6, algn-10, F42A9.7, kel-10, wrk-1, nlp-45, R12E2.8, F23D12.10,
nca-2, Y61A9LA.10, col-117, nssp-4, egrh-1, tbx-7, F54D5.9, F57H12.6, srw-38, srlf-26, nep-1, F32H5.3, cfim-1, C05B5.1, Y94H6A.2, ari-1.1, C34F6.7, ugt-55, rgs-9, ZC513.2, T05F1.15, Y49E10.30, nrde-4, F31B9.3, R05D8.11,
nhr-154, F26F2.7, ttr-13, xpo-2, nep-12, F52C9.5, Y67D8B.2, F29C12.6, sss-2, cpg-24, fut-1, lron-1, T01C8.3, vep-1, let-49, F17E5.2, C38C6.5, C37E2.2, rpn-8, F56F11.4, srh-112, H08M01.1, dpy-26, ncbp-1, mrpl-45,
F09E10.7, rtel-1, W04E12.2, rbm-17, gpd-1, pdcd-2, F49H12.3, F20D6.2, T02H6.7, rrc-1, spp-3, nrfl-1, str-30, srsx-21, snr-6, lpl-1, rpl-37.1, str-221, C16A11.2, sop-3, srz-62, avr-15, best-14, T05C12.1, sru-39,
rha-1, spn-4, math-39, mrpl-21, coq-2, sru-9, myo-2, F53B3.5, wht-3, srg-13, Y43C5A.2, W03C9.2, otub-4, cav-2, F37A4.4, F58F12.3, cpsf-3, tebp-1, frpr-15, plg-1, C07E3.8, clec-13, cyp-43A1, crb-3, pho-1,
Y74C10AR.2, ugt-14, C14C11.4, clec-123, vit-2, nssp-91, srj-16, fbxb-119, R144.19, nck-1, C45G9.6, coel-1, ZK662.6, mpst-7, lir-2, T10C6.7, pals-6, B0563.5, unc-84, fmo-1, F22B5.10, C04F5.8, grl-1, ZC455.1, Y67A6A.1,
F26D2.3, seu-1, Y69A2AR.32, oga-1, hint-1, eel-1, blos-2, F18E9.3, F44G4.6, mib-1, ceh-62, R04B5.11, T14B4.9, tiar-2, F13B6.3, lbp-8, T25B9.1, pgph-3, F25H9.2, Y60A3A.23, F17E9.5, Y50D4B.6, coq-5, exos-9, T16G12.8,
atf-6, K10H10.10, ZK218.1, B0302.4, ptps-1, tbx-32, nhr-54, R09D1.14, saeg-1, F09G8.5, nos-2, flp-24, R13H4.5, fbxa-85, F55F10.3, Y75B8A.31, F54C4.4, itr-1, scl-25, fbxa-133, B0564.6, B0034.7, C11G6.2, K11D9.3, F26A1.4,
vps-32.2, F23C8.11, nhr-215, F37A8.1, fbxa-31, tbcc-1, F21F3.4, fipr-7, sec-22, M01H9.3, chil-13, T07D4.2, F47B10.4, C04B4.2, dmsr-9, W04H10.6, mtq-2, K09C8.8, lsd-1, tba-8, unc-42, msi-1, K08F9.4, nhr-16, tag-18,
serr-1, spig-13, nhr-175, srr-3, F16G10.7, K02B12.2, ZK721.4, B0334.20, unc-31, F10E9.10, pinn-1, C48E7.6, cpna-4, C15H11.13, math-34, srt-34, stha-3, ZK616.8, srxa-12, C46H11.3, F53C3.7, T24C2.5, R07E5.5, Y54E10A.10, moc-1,
ces-1, pfd-4, mage-1, srg-44, abch-1, let-4, sre-37, R05H10.1, maph-1.1, ZC239.3, trpp-3, F21F12.1, zip-12, pph-7, vamp-8, ZK909.7, him-1, etr-1, pana-1, got-2.1, Y47H9B.2, K07C11.10, snfc-5, ZK1067.3, T07C4.3,
C54E10.6, sre-4, ZC518.4, mrpl-55, C03H5.5, slcr-46.2, asns-2, B0464.9, C35A5.4, dhs-24, sec-5, ets-10, lin-2, dpy-18, H38K22.4, srh-181, Y105C5A.1268, endu-2, egg-4, C52B11.5, F16D3.6, F25D1.8, math-30, fbxa-30, nhr-8,
cyp-25A3, gmn-1, gcy-8, Y73B6BL.14, srt-49, ZC247.2, K09F6.4, srlf-13, tsp-2, F01D5.7, ins-39, srt-41, Y119C1B.11, T05A7.6, F11C1.7, nmr-1, fbxc-38, hsp-17, mrpl-13, grl-5, Y105E8A.11, JC8.16, grl-30, C04H5.7, F22E5.8,
cyd-1, cest-17, top-1, Y46G5A.28, letm-1, smap-1, M03E7.2, col-51, tyra-2, str-93, Y47D3A.13, Y71H2AM.14, rbm-25, K08H2.5, hlh-25, gpcp-1, col-83, cyp-31A2, EGAP2.1, F57C9.4, clec-100, W09C5.1, C06G1.1, nas-12, F16F9.1,
F48E8.8, ent-3, C43F9.4, C02F5.12, C09B9.2, F31B9.4, F16H6.3, npr-40, nhr-228, C17H12.3, F26F12.5, mter-4, str-83, T20G5.9, C39D10.9, F59A3.8, Y58A7A.3, T20D4.19, F43C9.2, snu-66, ugt-61, wrb-1, F37B12.3, akap-17A, sfxn-1.2,
grl-29, spl-3, ncx-3, mpst-6, C16C2.4, T07F12.1, trcs-2, F19G12.4, ZK742.3, ntc-1, ZK1025.2, K12H6.5, srh-231, sto-5, hira-1, ubr-4, sel-8, F15H10.9, nse-1, T05H4.11, nssp-70, srbc-21, ddx-19, sid-3, sec-16A.2,
ZK1307.7, C07G1.7, map-2, cka-1, C31E10.6, C52E4.7, pfd-2, K04C1.3, K05G3.2, K04G11.3, del-3, srh-70, wht-1, vps-11, C34E10.10, Y7A5A.8, srab-13, srab-26, T22B11.3, magu-2, T19D12.4, Y57A10B.7, nuaf-6, tag-290, C11G10.2,
ttc-36, hpo-35, tbc-7, coa-6, C41G7.8, nhr-115, asp-2, C03F11.4, srt-16, srt-31, lrch-1, bath-19, taap-1, F25D1.5, faah-6, F36A2.7, osm-5, F41G4.8, hrg-4, T04C12.11, pyr-1, ZK354.7, ref-1, ZK353.4, fbxc-53,
ctl-3, fipr-1, etfr-1, T26C11.8, C18A3.11, sdc-1, rps-28, Y42A5A.1, mppa-1, F53H4.6, nhr-177, F57G8.7, ril-1, atx-3, srh-289, toe-1, T08G3.13, sqrd-1, lag-1, ins-6, F41G3.21, C03B1.5, arx-2, srw-109, srh-228,
chk-2, slfl-4, rbg-3, Y43F8C.18, srj-27, Y116A8A.4, Y106G6G.6, F42F12.14, F44D12.8, F53B2.1, sulp-2, igdb-2, srp-5, mtl-1, C03B1.7, srw-59, daf-4, C25A11.10, col-162, neg-1, pcca-1, C41G6.16, C45B2.6, hum-2, fbxb-12,
knl-2, F36A2.12, F59C6.12, ztf-28, ptr-4, C13F10.7, B0205.12, fbxb-58, tomm-20, K12B6.6, rps-8, R01H10.4, F58F6.5, C28A5.2, C54F6.3, srbc-81, pxn-2, T10H9.1, F46C3.7, F44F1.6, rde-10, ZK697.14, R02F2.7
